oligopeptide transport
Danio rerio, Gene Ontology annotations

The directed movement of oligopeptides into, out of or within a cell, or between cells, by means of some agent such as a transporter or pore. Oligopeptides are molecules that contain a small number (2 to 20) of amino-acid residues connected by peptide linkages.

Identifier: GO:0006857
Parent terms: is a peptide transport; is a nitrogen compound transport
Child terms with annotated genes: oligopeptide transmembrane transport (7); dipeptide transport (3); tripeptide transport (3)
Aspect: biological process
Evidence codes: IEA electronic annotation

Genes annotated directly: involved in, IEA (4):
- slc15a1a (solute carrier family 15 member 1a)
- slc15a1b (solute carrier family 15 member 1b)
- slc15a2 (solute carrier family 15 member 2)
- slc15a4 (solute carrier family 15 member 4)

Further genes annotated to more specific terms (5):
abcb9 slc25a39 mfsd1 abcb10 slc25a40
